# Foxa2 (forkhead box A2)

Organism: Rattus norvegicus
Source: TFLink, small- and large-scale evidence

Targets (1):
Cyp7a1
